Organism: Homo sapiens
Source: Harmonizome dataset DISEASES Text-mining Gene-Disease Association Evidence Scores
Set type: disease
Association: gene-disease associations from automated text-mining of biomedical literature
Measurement: association by text-mining

Genes (34):
MVK, IL1RN, RAB28, NLRP12, CARD17P, MSMO1, HMGCR, CARD14, EBP, RAC3, RAC1, PDE6D, IL1B, PAPSS1, NLRP3, FDFT1, TNFRSF1A, DPAGT1, MEFV, PSTPIP1, AIPL1, SEC23B, GCDH, GALK1, CHM,
NOD2, ATG7, HMGA1, SELENOS, SAA2, RPGR, HSD3B1, DDC, PAH

Set: mevalonic aciduria
OMIM mapping confirmed by DO. [SN]. (Human Disease Ontology, DOID_0050452)
